microRNA set: TSFM
Species: Homo sapiens
Database: miEAA, NPInter mature

microRNAs (16):
hsa-miR-25-3p hsa-miR-4304 hsa-miR-3152-3p hsa-miR-449a hsa-miR-548o-3p hsa-miR-515-3p hsa-miR-1207-3p hsa-miR-539-5p hsa-miR-449b-3p hsa-miR-877-3p hsa-miR-513a-3p hsa-miR-519e-3p hsa-miR-4311 hsa-miR-331-3p hsa-miR-4253 hsa-miR-34c-3p
